Organism: Nakaseomyces glabratus CBS 138
Source: Gene Ontology annotations
Aspect: cellular component
Evidence codes: IEA electronic annotation

Genes annotated directly (2):
- CAGL0H04675g: part of, IEA
- TIF34: part of, IEA

Further genes annotated to more specific terms (3):
CAGL0M01804g, CAGL0M13893g, PRT1

GO term: eukaryotic translation initiation factor 3 complex
A complex of several polypeptides that plays at least two important roles in protein synthesis: First, eIF3 binds to the 40S ribosome and facilitates loading of the Met-tRNA/eIF2.GTP ternary complex to form the 43S preinitiation complex. Subsequently, eIF3 apparently assists eIF4 in recruiting mRNAs to the 43S complex. The eIF3 complex contains five conserved core subunits, and may contain several additional proteins; the non-core subunits are thought to mediate association of the complex with specific sets of mRNAs.
Identifier: GO:0005852
Synonyms: eIF-3; eIF3
Parent terms: is a protein-containing complex; part of cytoplasm
Child terms with annotated genes: eukaryotic translation initiation factor 3 complex, eIF3e (5); eukaryotic translation initiation factor 3 complex, eIF3m (5)
